Gene list: abnormal platelet dense granule morphology
Species: Mus musculus (genes given as human orthologs)
Database: Harmonizome dataset MPO Gene-Phenotype Associations
Description: any structural anomaly of the electron-dense bodies occurring in blood platelets that store and secrete adenosine nucleotides and serotonin (Mammalian Phenotype Ontology, MP_0004721)
Link: http://www.informatics.jax.org/searches/Phat.cgi?id=MP:0004721
Set type: phenotype
Association: gene-phenotype associations from phenotyping studies of knockout mice
Measurement: association by various assays depending on phenotype

Genes (25):
PTGS2, BLOC1S4, SLC7A11, DOCK7, HPS3, BLOC1S5, ZFPM1, LYST, AP3D1, FCER1G, HPS5, AP3B1, PIK3CG, ORAI1, RAB27B, HPS4, BLOC1S6, WDR1, MPIG6B, NBEAL2, HPS1, DTNBP1, SLC35D3, KXD1, RAB27A
